Organism: Rattus norvegicus
Source: Rat Genome Database disease ontology annotations
Evidence codes: ISO sequence orthology

Genes annotated directly (1):
- Glmn (glomulin, FKBP associated protein): ISO from CTD; ISO from OMIM; ISO from ClinVar PMID:11845407

Disease: glomangioma
A benign perivascular tumor that is a morphologic variant of the glomus tumor characterized by the presence of dilated veins, surrounded by small clusters of glomus cells. Glomangiomas are most often present in patients with multiple lesions.
Identifier: DOID:2436
Synonyms: Glomus Tumors, Multiple; Glomus Vagale Tumors; Glomuvenous Malformation; Glomuvenous malformations; GVM; multiple glomangiomas
Parent terms: is a autosomal dominant disease; is a glomus tumor; is a benign perivascular tumor
Child terms with annotated genes: familial glomangioma (1)
